ZEB1 mouse
Mus musculus, Enrichr library TRRUST Transcription Factors 2019

Set type: curated targets of a transcription factor
Resource: https://www.grnpedia.org/trrust/

Genes (14):
Itga7, Cdh1, Il2, Pkp3, Cd4, Itga4, Rbl2, Mia, Trp73, Tgfb1, Gata3, St3gal5, Mitf, Ccng2
